GO term: regulation of amyloid precursor protein catabolic process
Species: Sus scrofa
Database: Gene Ontology annotations
Description: Any process that modulates the frequency, rate or extent of amyloid precursor protein catabolic process.
Identifier: GO:1902991
Synonyms: regulation of amyloid precursor protein breakdown; regulation of amyloid precursor protein catabolism; regulation of amyloid precursor protein degradation; regulation of APP catabolic process; regulation of APP catabolism
Parent terms: is a regulation of protein metabolic process
Regulates: regulates amyloid precursor protein catabolic process
Child terms with annotated genes: regulation of amyloid-beta formation (19); negative regulation of amyloid precursor protein catabolic process (9); positive regulation of amyloid precursor protein catabolic process (13)
Aspect: biological process
Evidence codes: IEA electronic annotation

Genes annotated directly (2):
- ABCA7 (ATP binding cassette subfamily A member 7): involved in, IEA
- APOE (apolipoprotein E): involved in, IEA

Further genes annotated to more specific terms (21):
EPHA4, GSAP, RECK, ABCG1, GSK3A, SLC2A13, RTN4, CASP3, CLU, EFNA3, GDPD5, TNF, PIN1, IFNG, ADAM10, BIN1, TMED10, FLOT2, AGER, GGA3, CHRNA7
